Gene list: Shwachman-Diamond syndrome
Species: Homo sapiens
Database: Enrichr library Rare Diseases AutoRIF ARCHS4 Predictions
Set type: genes associated with a disease
Resource: https://amp.pharm.mssm.edu/geneshot/

Genes (200):
ABCA7, ABCC1, ACTR2, ADAM8, ADAR, ADCY7, ADGRE5, ANXA11, AP5B1, APBB1IP, APH1A, APOBR, ARAP1, ARHGAP27, ARHGAP30, ARHGAP4, ARHGAP45, ARHGEF1, ARHGEF18, ARHGEF2, ARRB2, ATP2A3, BTK, CCDC71, CCND3,
CD37, CD53, CHST11, CLASRP, CMTR1, CNPY3, CORO1A, CSK, CTDP1, CTDSP1, CYBA, CYTH1, CYTH4, DCAF15, DENND1C, DENND4B, DHX37, DIAPH1, DNM2, DOCK2, DOCK8, DOK3, EFHD2, EHBP1L1, ELF4,
ELL, EMILIN2, EML3, FBRS, FERMT3, FMNL1, GAK, GATAD2A, GMIP, GNA15, GNAI2, GPSM3, GRK2, GRK6, GRN, HCK, HCLS1, HDAC1, HLA-A, HLA-B, HLA-DRB1, HSH2D, IKZF1, IL17RA, IL4R,
INPP5D, IRAK3, IRF5, ISY1-RAB43, KHNYN, KLF13, LAPTM5, LCP1, LGALS9, LRCH4, LSP1, LYN, MACROH2A1, MAN2B1, MAPKAPK2, MBD2, MGAT1, MOGS, MSN, MYO1G, MYO9B, NADK, NBEAL2, NCF1, NCF1C,
NCF4, NCKAP1L, NFKB2, NFKBIE, NLRC5, NOP53, NRROS, NUP210, OGFR, OSCAR, PACSIN2, PARP4, PARVG, PBX2, PI4K2B, PIK3AP1, PIK3CD, PIK3CG, PIK3R5, PIM1, PLCB2, PLEKHO2, PPP1R18, PPP6R1, PRKCD,
PRMT2IP, PTBP1, PTK2B, PTPN6, RAB35, RAPGEF1, RASAL3, RASGRP2, RASSF5, RAVER1, RCSD1, RELB, RELT, RHOG, RIN3, RP11-488L18.4, RPL12, RPL29, RPS6KA1, SART1, SASH3, SBNO2, SCAMP2, SEPTIN9, SH3BP1,
SHKBP1, SIPA1, SLC15A3, SLC43A3, SMAP2, SMARCD2, SMCR8, SP1, SPI1, SPN, STAT5A, STAT5B, STAT6, STK40, STXBP2, SYK, SZRD1, TAGLN2, TALDO1, TAP1, TBC1D2B, TBXAS1, TCIRG1, TEP1, TFEB,
TGFB1, THEMIS2, TKT, TLN1, TMC6, TNFRSF14, TNFRSF1B, TNIP1, TPT1, TRABD, TRAPPC10, TRIM25, TTC7A, TYK2, UBA7, UBALD2, UNC13D, UNC93B1, VASP, WAS, WDFY4, WDR81, WIPF1, XAB2, ZNF592
